# Alkuraya-Kucinskas syndrome

Organism: Drosophila melanogaster
Source: Alliance of Genome Resources disease annotations
Evidence codes: IEA electronic annotation

A syndrome characterized by arthrogryposis, cerebral parenchymal underdevelopment, clubfoot, and global developmental delay with severe cases being incompatible with life that has material basis in homozygous or compound heterozygous mutation in the KIAA1109 gene on chromosome 4q27.

Associated genes (1):
- tweek (tweek): implicated via orthology, IEA based on BLTP1 (Hsa), bltp1 (Dre)

Identifier: DOID:0111555
Synonyms: ALKKUCS
Parent terms: is a autosomal recessive disease; is a syndrome; is a Neurodevelopmental Disorders
